negative regulation of adaptive immune response
Sus scrofa, Gene Ontology annotations

Any process that stops, prevents, or reduces the frequency, rate, or extent of an adaptive immune response.

Identifier: GO:0002820
Synonyms: down regulation of adaptive immune response; down-regulation of adaptive immune response; downregulation of adaptive immune response
Parent terms: is a regulation of adaptive immune response; is a negative regulation of immune response
Regulates: negatively regulates adaptive immune response
Child terms with annotated genes: negative regulation of adaptive immune response based on somatic recombination of immune receptors built from immunoglobulin superfamily domains (36)
Aspect: biological process
Evidence codes: IEA electronic annotation; ISS sequence or structural similarity

Genes annotated directly (1):
- ALOX15 (arachidonate 15-lipoxygenase): involved in, IEA; ISS

Further genes annotated to more specific terms (36):
- RC3H1 (ring finger and CCCH-type domains 1)
- LAG3 (lymphocyte activating 3)
- K7GLM8
- F1S342
- ASCL2 (achaete-scute family bHLH transcription factor 2)
- SLAMF1 (signaling lymphocytic activation molecule family member 1)
- KLRD1 (killer cell lectin like receptor D1)
- LOC100736569 (membrane cofactor protein)
- CD46 (CD46 molecule)
- A0A287BLF6
- C4BPB (complement component 4 binding protein beta)
- STAT5A (signal transducer and activator of transcription 5A)
- IL27RA (interleukin 27 receptor subunit alpha)
- FOXP3 (forkhead box P3)
- UFL1 (UFM1 specific ligase 1)
- PARP3 (poly(ADP-ribose) polymerase family member 3)
- HAVCR2 (hepatitis A virus cellular receptor 2)
- JAK3 (Janus kinase 3)
- USP5 (ubiquitin specific peptidase 5)
- PDCD1 (programmed cell death 1)
- LOXL3 (lysyl oxidase like 3)
- IL4I1 (interleukin 4 induced 1)
- IFNB1 (interferon beta 1)
- PTPRC (protein tyrosine phosphatase receptor type C)
- SMAD7 (SMAD family member 7)
- IL33R (interleukin 33 receptor)
- CD69 (CD69 molecule)
- IL2 (interleukin 2)
- RC3H2 (ring finger and CCCH-type domains 2)
- FOXJ1 (forkhead box J1)
- A0A287BA94
- TBX21 (T-box transcription factor 21)
- MAPK3 (mitogen-activated protein kinase 3)
- AHR (aryl hydrocarbon receptor)
- CD274 (CD274 molecule)
- HFE (homeostatic iron regulator)
